Organism: Homo sapiens
Source: Enrichr library PFOCR Pathways 2023
Set type: genes read from a pathway figure of a published paper
Resource: https://pfocr.wikipathways.org/

Genes (11):
- APC (APC regulator of Wnt signaling pathway)
- BAMBI (BMP and activin membrane bound inhibitor)
- CA1 (carbonic anhydrase 1)
- GSK3B (glycogen synthase kinase 3 beta)
- NR1I3 (nuclear receptor subfamily 1 group I member 3)
- POR (cytochrome p450 oxidoreductase)
- ROCK2 (Rho associated coiled-coil containing protein kinase 2)
- SMAD4 (SMAD family member 4)
- SOST (sclerostin)
- STAM (signal transducing adaptor molecule)
- WIF1 (Wnt inhibitory factor 1)

Gene list: PMC4765525 F1
Study: PMC4765525
